Signature: Breast_Sotiriou03_485genes_Survival
Species: Homo sapiens
Database: GeneSigDB
Description: Table 9. 485 survival gene list of probe elements that could separate RFS in the 99 patients with a P value <0.05 Emptywell = Sequence Verification Uknown
Tissue: Breast
Study organism: Human
Platform: Custom cDNA Array
Source paper: PMID 12917485, Table91

Genes (393):
ABCB10, ABCD3, ABR, AC011357.1, ACAD11, ACKR2, ACOT8, ACTB, ACTC1, ACTG2, AGO2, AKAP17A, AKT3, ALDH9A1, ALG13, ALOX5, AMPH, ANAPC7, ANGEL1, ANXA11, AP2S1, AP4M1, APPL2, AQP3, AQP7,
ARF1, ARG2, ARL2BP, ARL3, ARPC5, ASB1, ATP1B2, ATP1B3, AURKB, B2M, BBOF1, BCKDHB, BCL2, BCR, BMP7, BMPR2, BRCA1, BTG1, BUB1, C1QTNF1, CALR, CCL11, CCL25, CCL3, CCL4L2,
CCNC, CCT4, CCT6A, CCT7, CD59, CD74, CDC20, CDC25B, CDH13, CDK16, CDK5, CDKN2C, CDKN3, CEACAM5, CENPF, CENPN, CEP290, CES2, CFAP69, CHL1, CKB, CKS2, CLCN3, CLK1, CNR2,
COMT, COPB1, COQ6, CPA3, CPB2, CRYBA4, CS, CSE1L, CSF2, CSNK1E, CTAG1B, CTSO, CX3CR1, CYB5B, CYP2J2, CYP4B1, DCAF8, DCBLD2, DCLK1, DDOST, DDX17, DHFR, DHPS, DHRS1, DNASE1L3,
DPYS, DSEL, DYNLL1, E2F4, EDN1, EFNB1, EIF2B2, EIF4A1, ELF3, ELN, EPS8L1, EXT1, F2, FABP5, FAF1, FANCG, FBXL2, FGF2, FGFR4, FLT4, FOXJ1, FOXK2, FRY, FRZB, FTL,
GALC, GAPDH, GART, GATA3, GATM, GBA2, GET1, GFI1, GLA, GNAI1, GNAL, GNAS, GSTM3, GUK1, GYPB, H3-3B, HDAC2, HIVEP2, HMBS, HMOX1, HOXD1, HPN, HS3ST1, HSD17B6, HSPA8,
HTATIP2, IDI1, IDUA, IER2, IFI27, IFNAR1, IFNGR1, IGFBP5, IL32, IMPACT, INPP4B, INPPL1, INSR, IRF2BP2, IRF5, ITGAE, ITGBL1, KARS1, KAT6A, KDELR2, KIF21B, KIF23, KIF3A, KLF2, KLHDC10,
KSR1, KYNU, LDHA, LIG3, LMBR1, LMNB1, LOX, LRATD1, LRRC17, LYL1, MAD2L1, MADD, MAP1B, MAP3K14, MAPRE1, MCF2, MCL1, MCM2, MCM4, MCM6, MEG3, MELK, MFGE8, MFSD1, MICA,
MMP1, MMP12, MOV10, MRPL3, MSH3, MTMR3, MYBL2, MYD88, MYL1, MYL6B, MYO10, NAGA, NAMPT, NAP1L3, NCBP1, NCK1, NCOR2, NDP, NEK3, NFYA, NPRL3, NRAP, NT5E, NTRK2, NUMA1,
NUP205, ODC1, OGN, OMD, ORC2, OSBPL10, OSBPL1A, OSTF1, PAK2, PALS1, PAX3, PAX6, PAXIP1, PBX2, PBX3, PCNA, PCNX1, PCTP, PEBP1, PGAM1, PHKA2, PHLDA1, PIGA, PLA2G5, PLK1,
PLP1, PLP2, PLSCR1, PNKD, PNP, PON3, POR, PPA1, PPM1D, PPP1R12A, PPP2R1B, PPP2R3A, PPP2R5C, PPP5C, PRAME, PRKCB, PRKG1, PRLR, PRSS23, PSMA3, PSMB7, PSMD14, PSMD2, PTK2, PTMA,
PTPRCAP, PTPRT, RAB11FIP2, RAB31, RAB40A, RAB6A, RAD50, RALGPS2, RAN, RARB, RBM17, RBMX, RBPJ, RDX, REL, RETREG3, REXO2, RFC4, RIT2, RLN1, RNF14, RNH1, RPS10, RPS6KA3, RPSA,
RRM1, RTKN, S100P, SASH1, SAT1, SDK2, SEC14L1, SEC61G, SELL, SELP, SERPINA5, SFN, SH2B1, SHMT2, SKAP1, SLC25A1, SLC25A5, SLC25A6, SLC35A1, SLC3A2, SLC71A2, SLPI, SMAD3, SMAD4, SMAD6,
SMARCC2, SMG7, SNRPB, SNX17, SOCS1, SOCS2, SPIB, SPRR2C, SRPK1, SRPRB, SRSF7, SSBP1, SSR1, STAG3L4, STAT5B, STAT6, STRBP, STX5, SUMO1, TARBP1, TCEAL1, TCERG1, TFDP1, TFG, TGFB1,
TGFB3, THOC1, THOC5, TIMP2, TMED9, TMEM115, TNFAIP6, TNFRSF25, TNPO1, TOM1L2, TOP2A, TP53BP1, TRIO, TTC23L, TTN, TUBA3D, TUBA4A, TUBB, TXNRD1, UAP1, UBE4B, UBL4A, UBQLN1, UBR2, UCP2,
UPP1, USP31, VANGL1, WAS, XPC, XRCC5, YIF1A, YKT6, YWHAE, YWHAZ, YY1, ZBTB18, ZFYVE16, ZMYM4, ZMYND11, ZNF200, ZNF829, ZNFX1
